Gamma-hydroxybutyrate receptor (SLC52A2)
Therapeutic Target Database, literature-reported target

Gene: SLC52A2
Synonyms: SLC52A2; Protein GPR172A; PERV-A receptor 1; GPR172A
Class: Eukaryoticriboflavin transporter
Function: Riboflavintransporter. Riboflavin transport is Na(+)- independent but moderately pH-sensitive. Activity is strongly inhibited by riboflavin analogs, such as lumiflavin. Weakly inhibited by flavin adenine dinucleotide (FAD) and flavin mononucleotide (FMN). In case of infection by retroviruses, acts as a cell receptor to retroviral envelopes similar to the porcine endogenous retrovirus (PERV-A).

Drugs by highest clinical status
Investigative: 4-Hydroxy-pent-2-enoic acid (inhibitor); 4-Hydroxy-3-methyl-butyric acid (inhibitor); 4-Hydroxy-4-phenyl-butyric acid (inhibitor); 4-hydroxy-but-2-enoate (inhibitor); 5-hydroxy-pentanoate (inhibitor); 4-Hydroxy-4-phenyl-but-2-enoic acid (inhibitor); 4-Hydroxy-3-methyl-but-2-enoic acid (inhibitor); 4-Hydroxy-pentanoic acid (inhibitor); 4-Cyclohexyl-4-hydroxy-but-2-enoic acid (inhibitor)
